Organism: Sus scrofa
Source: miEAA, miRBase Cluster precursor

microRNAs (2):
- ssc-mir-10a
- ssc-mir-196a-1

microRNA set: chr12 24791267 24836853
